positive regulation of positive chemotaxis
Caenorhabditis elegans, Gene Ontology annotations

Any process that activates or increases the frequency, rate or extent of the directed movement of a motile cell or organism towards a higher concentration in a concentration gradient of a specific chemical.

Identifier: GO:0050927
Synonyms: up regulation of positive chemotaxis; up-regulation of positive chemotaxis; upregulation of positive chemotaxis
Parent terms: is a positive regulation of chemotaxis; is a regulation of positive chemotaxis
Regulates: positively regulates positive chemotaxis
Aspect: biological process
Evidence codes: IMP mutant phenotype

Genes annotated directly (2):
- daf-18 (Phosphatidylinositol 3,4,5-trisphosphate 3-phosphatase and dual-specificity protein phosphatase daf-18): involved in, IMP (has input sodium chloride; occurs in ASE) PMID:20837997
- pkc-1 (Protein kinase C;Protein kinase C-like 1B): involved in, IMP (has input sodium chloride; occurs in ASER) PMID:20837997
